carbonate dehydratase activity
Homo sapiens, Harmonizome dataset GO Molecular Function Annotations 2023

Catalysis of the reaction: H2CO3 = CO2 + H2O. (Gene Ontology, GO_0004089)

Link: http://amigo.geneontology.org/amigo/term/GO:0004089
Set type: molecular function
Association: gene-molecular function associations from curated gene annotations
Measurement: association by literature curation

Genes (14):
- CA1 (carbonic anhydrase 1)
- CA11 (carbonic anhydrase 11 (inactive))
- CA12 (carbonic anhydrase 12)
- CA13 (carbonic anhydrase 13)
- CA14 (carbonic anhydrase 14)
- CA2 (carbonic anhydrase 2)
- CA3 (carbonic anhydrase 3)
- CA4 (carbonic anhydrase 4)
- CA5A (carbonic anhydrase 5A)
- CA5B (carbonic anhydrase 5B)
- CA5BP1 (carbonic anhydrase 5B pseudogene 1)
- CA6 (carbonic anhydrase 6)
- CA7 (carbonic anhydrase 7)
- CA9 (carbonic anhydrase 9)
